telomere maintenance via telomerase
Nakaseomyces glabratus CBS 138, Gene Ontology annotations

The maintenance of proper telomeric length by the addition of telomeric repeats by telomerase.

Identifier: GO:0007004
Synonyms: telomerase-dependent telomere maintenance
Parent terms: is a RNA-templated DNA biosynthetic process; is a telomere maintenance via telomere lengthening
Aspect: biological process
Evidence codes: IMP mutant phenotype

Genes annotated directly (2):
- EST2 (telomerase reverse transcriptase): acts upstream of or within, IMP PMID:19840797
- TLC1: acts upstream of or within, IMP PMID:19840797
